# TG(18:0/18:0/18:2(9Z,12Z))[iso3]

Organism: Homo sapiens
Source: Harmonizome dataset HMDB Metabolites of Enzymes
Set type: metabolite
Association: protein-metabolite associations by manual literature curation
Measurement: association by literature curation

Genes (30):
- APOC2 (apolipoprotein C2)
- CEL (carboxyl ester lipase)
- CES1 (carboxylesterase 1)
- CPT1A (carnitine palmitoyltransferase 1A)
- CPT1B (carnitine palmitoyltransferase 1B)
- CPT2 (carnitine palmitoyltransferase 2)
- DGAT1 (diacylglycerol O-acyltransferase 1)
- DGAT2 (diacylglycerol O-acyltransferase 2)
- GPAT3 (glycerol-3-phosphate acyltransferase 3)
- LIPA (lipase A, lysosomal acid type)
- LIPC (lipase C, hepatic type)
- LIPE (lipase E, hormone sensitive type)
- LIPF (lipase F, gastric type)
- LIPG (lipase G, endothelial type)
- LPL (lipoprotein lipase)
- MGLL (monoglyceride lipase)
- MOGAT1 (monoacylglycerol O-acyltransferase 1)
- MOGAT2 (monoacylglycerol O-acyltransferase 2)
- MOGAT3 (monoacylglycerol O-acyltransferase 3)
- MTTP (microsomal triglyceride transfer protein)
- P4HB (prolyl 4-hydroxylase subunit beta)
- PLB1 (phospholipase B1)
- PLIN4 (perilipin 4)
- PNLIP (pancreatic lipase)
- PNLIPRP1 (pancreatic lipase related protein 1)
- PNLIPRP2 (pancreatic lipase related protein 2 (gene/pseudogene))
- PNLIPRP3 (pancreatic lipase related protein 3)
- PNPLA2 (patatin like domain 2, triacylglycerol lipase)
- PNPLA3 (patatin like domain 3, 1-acylglycerol-3-phosphate O-acyltransferase)
- PNPLA4 (patatin like domain 4, phospholipase and triacylglycerol lipase)

Link: http://www.hmdb.ca/metabolites/HMDB05397
